Set: Short rib-polydactyly syndrome, Beemer-Langer type ORPHA:93268
Species: Homo sapiens
Database: Enrichr library Orphanet Augmented 2021
Set type: genes associated with a disease
Resource: http://www.orphadata.org/

Genes (102):
- NUCKS1 (nuclear casein kinase and cyclin dependent kinase substrate 1)
- IFT140 (intraflagellar transport 140)
- TTLL5 (tubulin tyrosine ligase like 5)
- LMLN (leishmanolysin like peptidase)
- HERC2P9 (HERC2 pseudogene 9)
- MARCHF6 (membrane associated ring-CH-type finger 6)
- SPICE1 (spindle and centriole associated protein 1)
- MIB1 (MIB E3 ubiquitin protein ligase 1)
- KIAA0753 (KIAA0753)
- EFCAB7 (EF-hand calcium binding domain 7)
- DNAI1 (dynein axonemal intermediate chain 1)
- BBS1 (Bardet-Biedl syndrome 1)
- EIF4G3 (eukaryotic translation initiation factor 4 gamma 3)
- TCTN1 (tectonic family member 1)
- TCTN2 (tectonic family member 2)
- CIT (citron rho-interacting serine/threonine kinase)
- GOLGA6L9 (golgin A6 family like 9)
- YEATS2 (YEATS domain containing 2)
- TPR (translocated promoter region, nuclear basket protein)
- PCM1 (pericentriolar material 1)
- POLI (DNA polymerase iota)
- PEX1 (peroxisomal biogenesis factor 1)
- HLTF (helicase like transcription factor)
- AHI1 (Abelson helper integration site 1)
- CEP97 (centrosomal protein 97)
- INTS3 (integrator complex subunit 3)
- CFAP44 (cilia and flagella associated protein 44)
- WDR35 (WD repeat domain 35)
- SPATA7 (spermatogenesis associated 7)
- TNRC6A (trinucleotide repeat containing adaptor 6A)
- IFT80 (intraflagellar transport 80)
- PREPL (prolyl endopeptidase like)
- SUGP2 (SURP and G-patch domain containing 2)
- IQCH (IQ motif containing H)
- HECTD1 (HECT domain E3 ubiquitin protein ligase 1)
- WDR27 (WD repeat domain 27)
- GOLGB1 (golgin B1)
- MDH1B (malate dehydrogenase 1B)
- DPY19L4 (dpy-19 like 4)
- CDK5RAP2 (CDK5 regulatory subunit associated protein 2)
- FAN1 (FANCD2 and FANCI associated nuclease 1)
- BBS2 (Bardet-Biedl syndrome 2)
- GTF2I (general transcription factor IIi)
- DPY19L2 (dpy-19 like 2)
- CFAP43 (cilia and flagella associated protein 43)
- CCDC14 (coiled-coil domain containing 14)
- ALMS1 (ALMS1 centrosome and basal body associated protein)
- CCP110 (centriolar coiled-coil protein 110)
- CHD6 (chromodomain helicase DNA binding protein 6)
- ZNF638 (zinc finger protein 638)
- ZKSCAN1 (zinc finger with KRAB and SCAN domains 1)
- IFT172 (intraflagellar transport 172)
- ZMYM2 (zinc finger MYM-type containing 2)
- ANKRD17 (ankyrin repeat domain 17)
- TTC21B (tetratricopeptide repeat domain 21B)
- RPGRIP1L (RPGRIP1 like)
- RABGAP1 (RAB GTPase activating protein 1)
- DZIP3 (DAZ interacting zinc finger protein 3)
- CAND1 (cullin associated and neddylation dissociated 1)
- SKIC3 (SKI3 subunit of superkiller complex)
- CCDC40 (coiled-coil domain 40 molecular ruler complex subunit)
- CPLANE1 (ciliogenesis and planar polarity effector complex subunit 1)
- ABI2 (abl interactor 2)
- ZNF84 (zinc finger protein 84)
- NBEA (neurobeachin)
- DYNC1LI2 (dynein cytoplasmic 1 light intermediate chain 2)
- DLG1 (discs large MAGUK scaffold protein 1)
- ZC3H14 (zinc finger CCCH-type containing 14)
- TTC8 (tetratricopeptide repeat domain 8)
- ELP1 (elongator acetyltransferase complex subunit 1)
- ANKRD26 (ankyrin repeat domain 26)
- CEP290 (centrosomal protein 290)
- YLPM1 (YLP motif containing 1)
- CFAP263 (cilia and flagella associated protein 263)
- ZMYM4 (zinc finger MYM-type containing 4)
- DNAH7 (dynein axonemal heavy chain 7)
- WDR19 (WD repeat domain 19)
- HERC2 (HECT and RLD domain containing E3 ubiquitin protein ligase 2)
- CKAP5 (cytoskeleton associated protein 5)
- ARHGAP35 (Rho GTPase activating protein 35)
- MNS1 (meiosis specific nuclear structural 1)
- MYH10 (myosin heavy chain 10)
- DYNC2H1 (dynein cytoplasmic 2 heavy chain 1)
- MATR3 (matrin 3)
- HACE1 (HECT domain and ankyrin repeat containing E3 ubiquitin protein ligase 1)
- TP53BP1 (tumor protein p53 binding protein 1)
- ALS2 (alsin Rho guanine nucleotide exchange factor ALS2)
- MRTFB (myocardin related transcription factor B)
- TTC3 (tetratricopeptide repeat domain 3)
- SREK1 (splicing regulatory glutamic acid and lysine rich protein 1)
- UBR5 (ubiquitin protein ligase E3 component n-recognin 5)
- DYNC2LI1 (dynein cytoplasmic 2 light intermediate chain 1)
- CEP126 (centrosomal protein 126)
- HERC2P2 (HERC2 pseudogene 2)
- DPY19L3 (dpy-19 like C-mannosyltransferase 3)
- IFT122 (intraflagellar transport 122)
- IFT81 (intraflagellar transport 81)
- TMEM67 (transmembrane protein 67)
- EFHC1 (EF-hand domain containing 1)
- DYNC1H1 (dynein cytoplasmic 1 heavy chain 1)
- DPY19L2P1 (DPY19L2 pseudogene 1)
- SAMD15 (sterile alpha motif domain containing 15)
